Organism: Saccharomyces cerevisiae S288C
Source: Gene Ontology annotations
Aspect: biological process
Evidence codes: IMP mutant phenotype

Genes annotated directly (1):
- ATF2 (alcohol O-acetyltransferase): involved in, IMP PMID:10103065

Further genes annotated to more specific terms (46):
GRE2 VPS4 SAY1 ERG24 NCP1 ERG27 ERG29 ERG9 HMG2 OSH6 EGH1 ERG10 YEH2 IDI1 ARE2 NSG1 PDR16 ERG5 PGA3 ATG26 CAB1 NSG2 ERG1 HMG1 ERG7
ERG6 ERG13 ERG8 AIM33 PDR17 ERG11 OSH7 ERG3 ERG25 ERG2 ERG26 ERG20 MVD1 MCR1 ERG4 ERG12 ARE1 TGL1 ERG28 CYB5 YEH1

GO term: steroid metabolic process
The chemical reactions and pathways involving steroids, compounds with a 1,2,cyclopentanoperhydrophenanthrene nucleus.
Identifier: GO:0008202
Synonyms: steroid metabolism
Parent terms: is a lipid metabolic process
Child terms with annotated genes: steroid biosynthetic process (34); steroid catabolic process (1); sterol metabolic process (45)
